Organism: Macaca mulatta
Source: Gene Ontology annotations
Aspect: cellular component
Evidence codes: IBA biological aspect of ancestor

Genes annotated directly: is active in, IBA (5):
- CTTN (cortactin)
- UBE2D4 (ubiquitin conjugating enzyme E2 D4)
- DBN1 (drebrin 1)
- COTL1 (coactosin like F-actin binding protein 1)
- HCLS1 (hematopoietic cell-specific Lyn substrate 1)

Further genes annotated to more specific terms (87):
- COBL (cordon-bleu WH2 repeat protein)
- CXADR (CXADR Ig-like cell adhesion molecule)
- THY1 (Thy-1 cell surface antigen)
- EXOC8 (exocyst complex component 8)
- CNR1 (cannabinoid receptor 1)
- LRRTM1 (leucine rich repeat transmembrane neuronal 1)
- COPA (COPI coat complex subunit alpha)
- FKBP15 (FKBP prolyl isomerase family member 15)
- ELAVL4 (ELAV like RNA binding protein 4)
- MYH10 (myosin heavy chain 10)
- GSK3B (glycogen synthase kinase 3 beta)
- CDK5R1 (cyclin dependent kinase 5 regulatory subunit 1)
- CBARP (CACN subunit beta associated regulatory protein)
- EXOC4 (exocyst complex component 4)
- DPYSL3 (dihydropyrimidinase like 3)
- L1CAM (L1 cell adhesion molecule)
- CRMP1 (collapsin response mediator protein 1)
- NRSN1 (neurensin 1)
- MYO9A (myosin IXA)
- ZPR1 (ZPR1 zinc finger)
- EXOC3 (exocyst complex component 3)
- RASGRF1 (Ras protein specific guanine nucleotide releasing factor 1)
- FRMD7 (FERM domain containing 7)
- ABITRAM (actin binding transcription modulator)
- UNC5C (unc-5 netrin receptor C)
- CYTH2 (cytohesin 2)
- COPG2 (COPI coat complex subunit gamma 2)
- CD2AP (CD2 associated protein)
- CRTAC1 (cartilage acidic protein 1)
- EXOC7 (exocyst complex component 7)
- DCTN2 (dynactin subunit 2)
- FSCN3 (fascin actin-bundling protein 3)
- SNCA (synuclein alpha)
- FMR1 (Fragile X messenger ribonucleoprotein 1)
- USP9X (ubiquitin specific peptidase 9 X-linked)
- INPP5J (inositol polyphosphate-5-phosphatase J)
- GRM6 (glutamate metabotropic receptor 6)
- KIF21A (kinesin family member 21A)
- MAPK8IP3 (mitogen-activated protein kinase 8 interacting protein 3)
- KIF21B (kinesin family member 21B)
- TUBB3 (tubulin beta 3 class III)
- TENM2 (teneurin transmembrane protein 2)
- SHTN1 (shootin 1)
- LRIG2 (leucine rich repeats and immunoglobulin like domains 2)
- MAP3K12 (mitogen-activated protein kinase kinase kinase 12)
- TLR9 (toll like receptor 9)
- APBB1 (amyloid beta precursor protein binding family B member 1)
- OTX2 (orthodenticle homeobox 2)
- IGF2BP1 (insulin like growth factor 2 mRNA binding protein 1)
- LRRK2 (leucine rich repeat kinase 2)
- GPM6A (glycoprotein M6A)
- RAC3 (Rac family small GTPase 3)
- SETX (senataxin)
- MYH14 (myosin heavy chain 14)
- FSCN1 (fascin actin-bundling protein 1)
- C15H9orf78 (chromosome 15 C9orf78 homolog)
- CIB1 (calcium and integrin binding 1)
- HSP90AA1 (heat shock protein 90 alpha family class A member 1)
- C9orf72 (C9orf72-SMCR8 complex subunit)
- TOR1A (torsin family 1 member A)
- ZFYVE27 (zinc finger FYVE-type containing 27)
- EPS8 (EGFR pathway substrate 8, signaling adaptor)
- WHRN (whirlin)
- FLRT3 (fibronectin leucine rich transmembrane protein 3)
- APP (amyloid beta precursor protein)
- NGFR (nerve growth factor receptor)
- NDRG2 (NDRG family member 2)
- LAMP5 (lysosomal associated membrane protein family member 5)
- TAOK2 (TAO kinase 2)
- PSEN1 (presenilin 1)
- GAP43 (growth associated protein 43)
- STMN2 (stathmin 2)
- HSP90AB1 (heat shock protein 90 alpha family class B member 1)
- SIRT2 (sirtuin 2)
- SCN11A (sodium voltage-gated channel alpha subunit 11)
- NGEF (neuronal guanine nucleotide exchange factor)
- RTN4R (reticulon 4 receptor)
- CDK5 (cyclin dependent kinase 5)
- TRPV2 (transient receptor potential cation channel subfamily V member 2)
- KIF5C (kinesin family member 5C)
- WDR47 (WD repeat domain 47)
- DVL1 (dishevelled segment polarity protein 1)
- PALLD (palladin, cytoskeletal associated protein)
- CDK5R2 (cyclin dependent kinase 5 regulatory subunit 2)
- SYAP1 (synapse associated protein 1)
- PTPRS (protein tyrosine phosphatase receptor type S)
- ZNF804A (zinc finger protein 804A)

GO term: site of polarized growth
Any part of a cell where non-isotropic growth takes place.
Identifier: GO:0030427
Parent terms: is a cellular anatomical structure
Child terms with annotated genes: growth cone (87); growing cell tip (1)
